GO term: oxidoreductase activity, acting on metal ions
Species: Mus musculus
Database: Gene Ontology annotations
Description: Catalysis of an oxidation-reduction in which the oxidation state of metal ion is altered.
Identifier: GO:0016722
Parent terms: is a oxidoreductase activity
Child terms with annotated genes: oxidoreductase activity, acting on metal ions, NAD or NADP as acceptor (5); oxidoreductase activity, acting on metal ions, oxygen as acceptor (11); iron-cytochrome-c reductase activity (1); transmembrane ascorbate ferrireductase activity (5)
Aspect: molecular function
Evidence codes: IBA biological aspect of ancestor; IDA direct assay; IEA electronic annotation; ISO sequence orthology

Genes annotated directly (2):
- Cybrd1 (cytochrome b reductase 1): enables, IEA; ISO
- Frrs1 (ferric-chelate reductase 1): enables, IDA (has input iron(3+)) PMID:14499595; IBA

Further genes annotated to more specific terms (21):
Cp, Cyb561, Cyb561a3, Cyb561d1, Cyb561d2, Ftdc2, Fth1, Fthl17b, Fthl17c, Fthl17e, Fthl17f, Ftmt, Fxn, Heph, Hephl1, Mmachc, Mtrr, Por, Steap2, Steap3, Steap4
